Gene set: DENR
Organism: Homo sapiens
Source: Harmonizome dataset MSigDB Cancer Gene Co-expression Modules
Set type: co-expressed gene
Association: gene-gene associations by co-expression of genes across collections of microarray samples
Measurement: gene expression by microarray or RNA-seq
density-regulated protein. This gene encodes a protein whose expression was found to increase in cultured cells at high density but not during growth arrest. This gene was also shown to have increased expression in cells overexpressing HER-2/neu proto-oncogene. The protein contains an SUI1 domain. In budding yeast, SUI1 is a translation initiation factor that along with eIF-2 and the initiator tRNA-Met, directs the ribosome to the proper translation start site. Proteins similar to SUI have been found in mammals, insects, and plants. [provided by RefSeq, Jul 2008] (NCBI Entrez Gene Database, 8562)
Link: http://www.broadinstitute.org/gsea/msigdb/cards/GCM_DENR

Genes (98):
AAAS ABHD16A ACAD11 ACOT8 AK4 ALKBH5 ANAPC5 ARFGAP1 BCAS2 BOD1L1 BRD8 C1orf52 CCAR1 CCDC59 CCZ1B CHFR CHUK COMMD9 COPB1 CPSF4 CPSF6 CS DDX17 DDX47 DDX50
DENND4A DENR DIMT1 EIF3A ERG28 EXOSC8 FUS GATAD2A GFM2 GPBP1 HNRNPA1 HNRNPA3 HNRNPH3 HNRNPR HNRNPU IFT25 INTS8 IPO5 KHDRBS1 MAPK1IP1L MBD3 MCM4 MED17 MORF4L1 MPHOSPH10
MRPL9 MRPS10 MTDH MTMR4 MTMR7 NF2 PABPN1 PAPOLA PCNP PDS5A POLDIP3 PPIA PPIH PRPF8 PSMC6 PSME3 PTMA QARS RBM15 RBMX REPIN1 RWDD1 S100PBP SIN3A SLC7A5P1
SMNDC1 SPCS2 SPG21 SRP19 SRP72 SSB SUMF2 SUMO2 SYNCRIP TARDBP TBC1D14 TEX261 TMEM167B TMEM39B TOPBP1 TOR1AIP1 TRA2B UBR7 XPO1 ZC3H15 ZNF146 ZNF22 ZNF317
